Organism: Homo sapiens
Source: Enrichr library PFOCR Pathways 2023
Set type: genes read from a pathway figure of a published paper
Resource: https://pfocr.wikipathways.org/

Genes (12):
BRCA1, BRCA2, CDK4, CDK6, DHFR, MMUT, MTOR, PARP1, PARP2, PTCH1, SHH, SMO

Set: PMC6932950 F1
Study: PMC6932950
